Gene list: PMC7830620-ijms-22-00861.nxml--CSK Pathway CSK
Species: Homo sapiens
Database: Enrichr library Rummagene kinases
Study: PMC7830620
Set type: gene sets mined from supplementary tables of open-access papers
Resource: https://rummagene.com/

Genes (11):
- CD247 (CD247 molecule)
- CD3E (CD3 epsilon subunit of T-cell receptor complex)
- IL12RB2 (interleukin 12 receptor subunit beta 2)
- IL12A (interleukin 12A)
- CD4 (CD4 molecule)
- CCR5 (C-C motif chemokine receptor 5)
- IL12RB1 (interleukin 12 receptor subunit beta 1)
- NOS2 (nitric oxide synthase 2)
- CD3D (CD3 delta subunit of T-cell receptor complex)
- CXCR3 (C-X-C motif chemokine receptor 3)
- CD3G (CD3 gamma subunit of T-cell receptor complex)
